# MP_LIMP_POSTURE

Organism: Mus musculus
Source: MSigDB 2026.2.Mm, Mammalian Phenotype Ontology

lack of rigidity of the carriage of the body

Members (7):
Ccn3, Drd2, Gal3st1, Gamt, Nrg1, Slc12a6, Stac3

Exact source: MP:0001506
